GO term: transferase activity, transferring phosphorus-containing groups
Species: Xenopus laevis
Database: Gene Ontology annotations
Description: Catalysis of the transfer of a phosphorus-containing group from one compound (donor) to another (acceptor).
Identifier: GO:0016772
Parent terms: is a transferase activity
Child terms with annotated genes: kinase activity (877); phosphotransferase activity, alcohol group as acceptor (817); phosphotransferase activity, carboxyl group as acceptor (3); phosphotransferase activity, nitrogenous group as acceptor (5); phosphotransferase activity, phosphate group as acceptor (36); diphosphotransferase activity (5); nucleotidyltransferase activity (98); phosphotransferase activity, for other substituted phosphate groups (21); phosphotransferase activity, paired acceptors (2)
Aspect: molecular function
Further genes annotated only to more specific terms: 988
Evidence codes: IEA electronic annotation

Genes annotated directly: enables, IEA (16):
fpgtl.L, ckm.S, uap1.L, cds2.L, ckm.L, ckmt1b.S, cds2.S, uap1l1.L, uap1.S, gnptab.S, pigo.L, fcsk.L, ckb.L, ckmt1b.L, gnptab.L, bckdk.S
